Disease: Systemic Autoinflammatory Disease, X-Linked
Species: Rattus norvegicus
Database: Rat Genome Database disease ontology annotations
Description: Thuis disease is characterized by the onset of systemic autoinflammation in the first months of life. Features include lymphadenopathy, hepatosplenomegaly, fever, panniculitis, and nodular skin rash. Laboratory studies show hypogammaglobulinemia, autoimmune cytopenias, elevated serum inflammatory markers, and a type I interferon signature.
Identifier: DOID:9002139
Synonyms: SAIDX
Parent terms: is a X-linked monogenic disease; is a Hereditary Autoinflammatory Diseases
Evidence codes: ISO sequence orthology

Genes annotated directly (1):
- Ikbkg (inhibitor of nuclear factor kappa B kinase regulatory subunit gamma): ISO from OMIM; ISO from ClinVar PMID:15229184
